# Increased IgG1 Level MP:0008499

Organism: Mus musculus
Source: Enrichr library MGI Mammalian Phenotype Level 4 2024
Set type: genes associated with a phenotype
Resource: http://www.informatics.jax.org/

Genes (69):
- Abcb1b (ATP-binding cassette, sub-family B member 1B)
- Adcy9 (adenylate cyclase 9)
- Ash1l (ASH1 like histone lysine methyltransferase)
- Bhlhe40 (basic helix-loop-helix family, member e40)
- Btla (B and T lymphocyte associated)
- Cabin1 (calcineurin binding protein 1)
- Cacnb4 (calcium channel, voltage-dependent, beta 4 subunit)
- CCL13
- Ccr5 (C-C motif chemokine receptor 5)
- Ccr7 (C-C motif chemokine receptor 7)
- Cd22 (CD22 antigen)
- Cd274 (CD274 antigen)
- Cdkn1a (cyclin dependent kinase inhibitor 1A)
- CMAHP
- Ccr4 (C-C motif chemokine receptor 4)
- Cyld (CYLD lysine 63 deubiquitinase)
- Dlk1 (delta like non-canonical Notch ligand 1)
- Dusp4 (dual specificity phosphatase 4)
- Efhd2 (EF hand domain containing 2)
- Fasl (Fas ligand)
- Fas (Fas cell surface death receptor)
- Fcgr2b (Fc receptor, IgG, low affinity IIb)
- Fcrla (Fc receptor-like A)
- Foxp3 (forkhead box P3)
- Gabpb2 (GA repeat binding protein, beta 2)
- Gadd45a (growth arrest and DNA-damage-inducible 45 alpha)
- Gpr132 (G protein-coupled receptor 132)
- HLA-DOA
- Ifit2 (interferon-induced protein with tetratricopeptide repeats 2)
- Ifng (interferon gamma)
- IGHA1
- Ikzf3 (IKAROS family zinc finger 3)
- Il10 (interleukin 10)
- Il13ra1 (interleukin 13 receptor, alpha 1)
- Il2 (interleukin 2)
- Il2ra (interleukin 2 receptor, alpha chain)
- Il2rb (interleukin 2 receptor, beta chain)
- Il6st (interleukin 6 signal transducer)
- Jak1 (Janus kinase 1)
- Lat (linker for activation of T cells)
- Lyn (Lyn proto-oncogene, Src family tyrosine kinase)
- Map4k5 (mitogen-activated protein kinase kinase kinase kinase 5)
- MBL1P
- Mir150 (microRNA 150)
- Myd88 (myeloid differentiation primary response gene 88)
- Nfatc2 (nuclear factor of activated T cells, cytoplasmic, calcineurin dependent 2)
- Nfkb1 (nuclear factor of kappa light polypeptide gene enhancer in B cells 1, p105)
- Nfkbie (nuclear factor of kappa light polypeptide gene enhancer in B cells inhibitor, epsilon)
- Pkn1 (protein kinase N1)
- Ppia (peptidylprolyl isomerase A)
- Prkcd (protein kinase C, delta)
- Ptpn22 (protein tyrosine phosphatase, non-receptor type 22 (lymphoid))
- Rasgrp1 (RAS guanyl releasing protein 1)
- Retnlb (resistin like beta)
- Rgs13 (regulator of G-protein signaling 13)
- Rnf128 (ring finger protein 128)
- Sema4b (sema domain, immunoglobulin domain (Ig), transmembrane domain (TM) and short cytoplasmic domain, (semaphorin) 4B)
- Stat6 (signal transducer and activator of transcription 6)
- Tank (TRAF family member-associated Nf-kappa B activator)
- Tcirg1 (T cell, immune regulator 1, ATPase, H+ transporting, lysosomal V0 protein A3)
- Tnfrsf13b (tumor necrosis factor receptor superfamily, member 13b)
- Tnfrsf21 (tumor necrosis factor receptor superfamily, member 21)
- Tnfsf10 (tumor necrosis factor (ligand) superfamily, member 10)
- Tnfsf13 (tumor necrosis factor (ligand) superfamily, member 13)
- Tnip1 (TNFAIP3 interacting protein 1)
- Uxs1 (UDP-glucuronate decarboxylase 1)
- Zap70 (zeta-chain (TCR) associated protein kinase)
- Zc3h12a (zinc finger CCCH type containing 12A)
- Zscan10 (zinc finger and SCAN domain containing 10)
